Organism: Drosophila melanogaster
Source: FlyEnrichr library GO Biological Process GeneRIF Predicted zscore
Set type: genes predicted for the term from their co-expression with genes already linked to it

Genes (53):
5-HT2B, Ace, Acn, Actbeta, AGO1, alphaSnap, aPKC, Aplip1, Appl, bchs, brp, CaMKII, CASK, Cip4, Cow, CRMP, Csp, dlg1, exd, futsch, fwe, Galphao, Gfrl, hook, Hs3st-A,
Lar, Lis-1, lov, mle, msl-2, Nep3, Nlg2, nSyb, nwk, Oamb, Rab3, RabX4, robo3, Rtnl1, Schip1, Sdc, Shal, shi, Sik2, Syt4, TBPH, Ten-a, ths, unc-104, Vha100-1,
wit, wnd, Zyx

Gene list: membrane fusion (GO:0061025)
